Organism: Xenopus tropicalis
Source: Gene Ontology annotations
Aspect: molecular function
Evidence codes: IBA biological aspect of ancestor

Genes annotated directly (1):
- rtn4ip1 (reticulon 4 interacting protein 1): enables, IBA

GO term: NADPH dehydrogenase (quinone) activity
Catalysis of the reaction: NADPH + H+ + a quinone = NADP+ + a quinol.
Identifier: GO:0008753
Parent terms: is a NAD(P)H dehydrogenase (quinone) activity; is a NADPH dehydrogenase activity
